Organism: Sus scrofa
Source: Gene Ontology annotations
Aspect: molecular function
Evidence codes: IEA electronic annotation

Genes annotated directly (1):
- GDE1 (glycerophosphodiester phosphodiesterase 1): enables, IEA

GO term: glycerophosphoinositol glycerophosphodiesterase activity
Catalysis of the reaction: 1-(sn-glycero-3-phospho)-1D-myo-inositol + H2O = sn-glycerol 3-phosphate + myo-inositol + H+.
Identifier: GO:0047395
Parent terms: is a phosphoric diester hydrolase activity
